Organism: Gallus gallus
Source: Gene Ontology annotations
Aspect: molecular function
Evidence codes: IBA biological aspect of ancestor; IEA electronic annotation

Genes annotated directly (1):
- UBA2: enables, IEA; IBA

GO term: SUMO activating enzyme activity
Catalysis of the activation of the proteolytically processed small ubiquitin-related modifier SUMO, through the formation of an ATP-dependent high-energy thiolester bond.
Identifier: GO:0019948
Synonyms: SMT3 activating enzyme; SUMO E1 activator enzyme
Parent terms: is a ubiquitin-like modifier activating enzyme activity
